Organism: Homo sapiens
Source: TFLink, small- and large-scale evidence

Targets (1752):
ZCCHC4 FOXO3 MAPK1 FASTKD5 TAPBP RCAN2 RO60 SMIM26 NUMBL MAFF NDUFB3 CHMP7 TST TSPAN31 SMAD1 PAOX DMTN ATAT1 MNAT1 PPIH PALM DDX55 GUSB DHCR7 DNAJC16
PLK3 EIF3F NAGPA AFMID C6orf89 SLC29A4 CNOT6 INTS5 SLC71A3P EIF2B3 CDR2 SOD2 SMG9 PRKCI CAMKK1 SYNGR4 ISLR2 MRPL28 AMACR BLTP3B SCAND1 RND2 RIMOC1 PTK2B DNAJC25-GNG10
LETM2 SLC35F3 COQ10A ANO8 PAWR RAPGEF5 SYNCRIP CRNKL1 LTBP3 BLOC1S1 CAST PLCXD1 AHI1 HTR5A ASPSCR1 ARL4C PPP2R3A SRFBP1 PLEKHM1 IDI1 DERL2 MARCHF6 ENPP3 ULK3 KIF26A
PDCD6IP BRWD1 LARGE1 GALNT9 CACNB3 SDF4 PDZD8 MEF2B BEGAIN ERG28 MAPKBP1 SMARCD2 RRM2 YKT6 BPNT1 HSPE1-MOB4 ZNF827 COPS7B GATC TRIP4 ZEB2 TIPIN PNKP CACTIN CNTNAP1
KMT5C TECR COMMD9 NBN MAGI2 FAM20B ST3GAL2 RNF215 METTL2B GPBP1L1 QPCT EPN2 PRRG2 MICAL3 HOOK1 UTP3 REPS1 SPRING FAM86B1 PTPA CISH RBM42 PCID2 CHKB PABIR2
UBR4 MED9 PLS1 POLR2A SPPL2A PRMT5 ZNF217 CHGB SH3KBP1 RPL21 HOXB9 MAFA BBX ANKRD13B RYBP TRIP12 DOK7 HES4 PAQR9 TLE3 ADD3 PCOLCE ADNP2 KLF13 MCOLN3
C3orf38 NSFL1C NRXN2 ZNF641 ZMYND19 HNRNPU ARHGEF1 MIGA2 PRKAG2 IRX4 HAGH WNT10A COA1 PTK6 ZNF48 RBX1 RAB11FIP3 MED10 MRPL13 ARID1A BTBD6 PSMC2 SLC44A4 ATP9B EIF4A1
WWOX GEMIN5 HSF2BP PHACTR4 FAAH DAPP1 WNT9B TOP3B ANXA11 SEH1L ENO3 TTI2 UCKL1 TTC19 MAP6 CENPU CENPP MCMBP SULT2B1 GTF3C3 FAM222B TMTC1 SNAPC5 MAD1L1 GNAL
NDRG2 SLC35F2 IGFL4 ZNF668 NOG TTC5 DYNLL2 VSTM2A DNPH1 CWC27 SCN1B TTLL4 DNAJC2 KIAA1191 FZD2 KLHL32 UBOX5 AGA MED22 DEDD2 IFTAP RIF1 RPL41 HDAC4 ZCCHC24
KIF23 ANKRD24 CAPS2 CELF3 MAPKAPK3 ABCB9 DCPH1 ZNF837 LINC03040 DGCR8 KCNJ5 UBE2F-SCLY ARHGAP10 RGS5 AKIRIN1 FERRY3 TMEM41A RBM28 CDKN2D PARVA GAS7 TMEM87A CCR10 INTS11 PMPCB
HOXB3 BOC HAUS5 ERCC5 ZBTB21 MRPL4 SREBF2 AAR2 SERTAD4 VWA7 ANKS1A NKAPD1 TDRKH CSGALNACT1 RPS26 SESN1 APOBEC3G EHD1 CLDN7 PCED1A ARL14EP RTN4 EPRS1 SGSM1 GVQW3
DMC1 TSHZ2 ICE1 NME2 SNAP47 MPST HIVEP3 MED23 GFM2 TRAF7 HSPE1 ANAPC11 COQ5 IL17RA KCNIP2 PHF20 TAOK1 ZNF628 UXT PPP6R1 SSBP2 CHTF18 MFAP3L MIB2 USP31
IGF2BP3 KDM1A INTS14 MAP1LC3B LGI4 RPL37 SMTNL2 MXI1 DNMT3B LRRC42 APBB2 GPR180 SOX13 MAN2A2 SEC23IP C1QBP EMC1 STAU2 LARP7 REXO4 VAT1 S100A2 USF2 SLC44A1 FBXO31
PTP4A2 TRMO PLD3 MYL6 FAF1 NSL1 VSTM2L ZFP36 IFT20 DCAF8 NBL1 PHLDB3 RMDN3 OGDH SPAG9 NOXA1 ARHGEF15 UROS DOK4 LUC7L CABIN1 STN1 TOM1 RNFT2 DNAAF10
PEF1 STUB1 PIP4K2B PDE12 PHF21B ZNF608 CAMK2N1 EFNA1 SLC9A1 TXNIP PSMG1 ASCC1 PLXDC1 ELF1 TNS1 PDAP1 OTUD7A SETD1A PSMD12 GSTO1 RAB10 AHCYL1 INO80 TRDMT1 RASA4
RPL11 ABCC3 SEC13 CCDC77 MLX TLE6 THUMPD1 PIM1 NPAS3 REEP1 CDCA7L FRMD4B FHIP1A ATXN7L1 SUPT7L ERI1 PCBP3 DENND3 MGAT1 SUV39H2 DLEU1 RABGAP1L WSB1 UBL4A BORCS8
CORO7 MIS12 WASHC5 PTCH1 LAMP1 SPCS2 PTPN12 GCNT2 SELENOW RARA TGFBR3 STIP1 PRUNE2 ATP8B3 SMAD7 ANKDD1B SERTAD3 FANCA MYO9B NDE1 PPIL3 PFKFB3 GTF2A1 WDR83 BIN1
CDON C14orf93 DTD1 TMEM127 GSTCD PIGL RAG1 MYH11 CSNK1D PRRX2 ASIC2 ANKLE2 SECISBP2L EMC3 APH1B RDX MPHOSPH9 CCDC86 CDCA2 YJU2 CHST15 TAF4 EPHA10 TATDN3 PPP2CB
SRPK2 FGF12 PRDM11 TRMT2A DYNC2I2 RPS15A ELOVL1 RNF150 AHCYL2 SNRPA1 ENKUR CREB5 WIZ SMG8 ARHGEF16 BNIP2 FOXJ3 SCG3 STAT3 SNAPC2 MAFK ADAP2 DNAJB1 GTPBP3 DIXDC1
NDUFB1 XIAP EFTUD2 FRS3 SQSTM1 PHF21A EIF1AD TM9SF4 TOMM22 METTL9 GARRE1 NIBAN2 PLCXD3 CISD3 EIF1AX PRICKLE4 DBNDD1 EPHB1 YWHAQ CHRM1 GFRA2 NDUFS3 FAM234A ANKRD13C RSPH3
ZNF461 STMN3 TRIB3 ADPRS PET117 GLI3 PPP6R3 AP5S1 ALG1 USP30 CCDC83 PCIF1 EXTL3 LDB3 SLC35E2A CSTPP1 FAM227B GPHRA MYO3A TUT7 ADCK2 TMEM87B CHCHD3 STX11 GLRX5
DNAAF19 PSD3 RBBP7 LMF1 CNOT2 CTSD CYCS INO80B ATG7 EFNB3 ZSCAN30 GABBR1 BMI1 ANKRD13C-DT CCN2 CCNE1 TRIM38 TRIM35 CDC42BPA DLGAP4 ZNF467 TAMM41 KPTN BDKRB2 TBL1X
U2SURP PDXK AP3S2 PPP2R5C WDR83OS P3H3 DUSP6 NMNAT1 GARS1 EBF3 COXFA4L2 WNT10B PPP3CB EPHA2 PPHLN1 DTNBP1 RBM8A ARHGAP45 TTC34 EXO5 JMJD1C INSM1 UQCC2 HERC5 MBD3
STXBP5L GON4L CRTC1 ZBTB20 RNASEH2A INO80C ZSCAN12 KRT18 PRDM15 ODC1 JAZF1 CDH22 BATF3 SYNGR2 NUP85 YAP1 RCC2 TNFAIP1 POLR3E CCT6B KCTD15 AARSD1 RBPMS ZNF181 NSA2
MYH9 GFM1 PDE4D TJP3 MATN1 NTMT1 CCDC194 SPRYD3 APTX GFY MEF2A CDH23 CNTNAP2 IL11 PSMG2 SNX12 PLXND1 SOCS5 KDM8 STX16-NPEPL1 CERS5 PEAK1 MGRN1 GMNN CDC42SE1
EXD1 RAB24 RNF130 ZKSCAN2 CHP2 RAD17 PLEKHA5 RHOQ LYNX1 SGCA TNNT1 SPIRE2 CTSA AKAP1 CELF6 KIF20B YWHAE HEXA PCLAF KAT14 CEBPG LANCL2 TRABD2B RAD23A YAF2
ZNF544 UBE3B CSK CLDN6 KATNB1 LEF1 NCAM1 NDUFC2-KCTD14 FBXO16 FBLN1 SP8 BRD3OS ATAD2 MAPKAPK5 TMEM121B HDAC5 PDE6D ENTPD6 TOM1L2 HARS1 ZC3H18 NFKBIL1 PKNOX1 SLC1A4 IKZF5
MAML3 MSH5 YTHDC2 SIK2 PIH1D2 MTERF4 XKR6 CFAP77 PIGU CCDC107 MRPS23 ITGB3BP PPIL6 ETS1 PAK1 ZNF808 FGD6 MAN1C1 RAD52 SH2B1 SLC4A1AP FBXO27 PPM1H PPIP5K2 SBNO2
RER1 AGPAT2 NLRP1 RNF32 RHOC ZNF341 PLXNB3 VEZT SEPTIN1 UQCC6 MTARC1 TLK2 OSBPL10 PSTK AP1G2 SIRT1 RAB30 DGKQ NR1H2 SRCIN1 TECPR2 PPAN PLEKHG5 INO80B-WBP1 RAC1
WDR4 SMIM13 CERS4 ACHE PRELID1 EEFSEC NOTCH2NLA GNB2 XPNPEP1 ATN1 ELAVL1 VPS33A KCTD9 HAUS8 RNASEH2C CPTP ACAT2 ODAD2 CCNK PRPH UNC13B NEURL2 PCSK4 BDH1 SCYL3
CGNL1 SEC14L1 CCL4 CBFA2T2 MNMIP1 VPS37B TNPO1 TOR1A FKBP4 IDUA PIK3R1 CDC50A H1-0 TRARG1 ARRDC4 ENDOU GPS2 RPS20 PTEN POLR3B TTC1 TGFB3 COG1 OPRL1 CIZ1
PEX13 KLF5 SPSB3 FBXO33 PDLIM2 KAT6B SELENOH STK40 ZNF248 LSM5 FBXO36 UFL1 ATP5MC3 MPLKIP SETD3 EIF2D TMEM44 KCNC3 HHATL KLHDC9 SYCE3 DCXR PNO1 ZC3H12A FBXW8
STMN1 WDR82 DNAJB12 TBKBP1 GNE TPM3 ZNF599 CAPN1 NR1H3 ADAT2 SLC39A3 RAD51D ELOA ZNF780A SIM2 LRRFIP2 CD55 NBPF15 NOL4L CAPN8 RCAN1 PHLDB1 VDAC2 SMIM10L1 SCRIB
VPS16 NOL11 ELK4 CALM1 ADGRE5 CHD8 GRIK3 CMBL RPUSD1 ELAVL2 SIL1 CCNG2 CSNK1G3 SCNM1 HGFAC DLX3 HUS1 EEF1A2 TMEM69 RNF14 TRMT1 C17orf58 C10orf67 STX4 C15orf62
B4GALT2 LZIC IK ZNF268 C12orf76 MOV10 PDE8A SLC35E2B GNAS AGO3 IQGAP2 NECAP2 ANKRD40 ABCA7 JMJD8 CNBD2 RPS7 CDK11A PAXX LRRC57 FNDC3B UCHL5 IFT56 KPNA1 CRK
CIAO3 MYLIP RHCE CRYZL1 MACF1 TFAP4 TSPAN9 RCOR1 POU2F2 LTBP4 ALG10 EFCAB14 NOTCH2 ILF3 ACAP3 PLAAT1 POLR2J BMS1 OSBPL2 RASGEF1B ARID1B CHP1 FAM174B MITD1 PPP1R12C
AOPEP MACO1 PBX2 PPCDC CCSER1 PDZD7 CNOT6L GUCD1 DNAJC6 C1orf21 ERBB3 NEO1 ARVCF PGS1 UBE2F MAP3K21 ALKBH3 NTSR1 C19orf47 DPYSL3 GDI1 TBC1D22A KDM5A ENAH TUT1
TENT4B ZNF205 CALM2 NR2F1 ATG4C GIT1 DGAT2 DPM3 UNC5A SRGAP3 PUSL1 ATG4B SOD1 ATXN2 TP53BP2 SLC3A2 PFKP TBC1D9 PFN1 WDR26 EVI5L PKIB SREK1IP1 TLCD2 HOXD10
LUC7L3 POLE4 TASOR COA6 OTUB2 MAP3K2 GTF3C6 FCHSD2 BRF1 PHB1 STX12 ZNF337 HACL2 ATP6V1G2-DDX39B KCTD10 POU3F1 TSPAN10 PRDX6 TEDC1 UBIAD1 SPNS1 ZNF148 ACADSB AKIRIN2 ABCC4
RPP21 PTPN21 USP54 NAA60 NAGLU CASP9 KRABD3 DST PIEZO1 MGMT TMBIM4 PIK3IP1 RNF24 GNA13 COPS2 NOC3L DOCK11 ITSN1 PTN TBL3 TJP1 CPEB4 SMIM22 VAMP3 B4GALT6
ZC3H3 NDUFB7 RUNX1T1 RRAS API5 MTRFR NUFIP2 POFUT3 HNRNPH2 KRT8 LMF2 ZNF609 SAR1B PRDX1 SAMD4B ITM2C TCP11L2 ZBTB41 ANO6 THSD4 PCMT1 NUP43 CCNI CAMK2B BRINP2
PCDH1 HOXC5 TBC1D13 RAMAC APC2 SNAP29 FZD1 DTWD1 RGS19 ARHGEF10 CASC3 MDM2 NAGK OBSL1 TEFM BNIP1 RTEL1 BCL7C NFE2L1 ATL2 MTHFS SRRM1 ACBD7 TUBA1A THUMPD3
PKM ZBTB4 AGAP2 NR2C1 APOBEC3F NUP37 PCMTD2 ARFGEF2 SEPTIN6 WIPF2 ATXN10 HAUS2 ZBTB38 LRRC37B ADSL ACSF3 CAPNS1 EGLN2 TMBIM1 SOX8 ANKRD36 SORT1 NTF3 RGS9 CMIP
TIMM22 TVP23B RFC1 ZMIZ1 FOXP4 CTNNB1 SDHAF3 ALYREF RIPPLY2 KLLN WNT3 ANAPC5 REEP6 GINS3 SLC25A21 RRP15 PTPN2 STK32C ZCCHC2 RPS3A MAP2K1 MARCHF8 ZKSCAN3 SLC35A3 PDF
NUF2 COL12A1 CAMK4 FXYD5 SNRK CELF2 COIL PATZ1 KPNB1 S100A10 BAZ2A NOLC1 HOMER2 TRNAU1AP GATAD2A CITED1 NOSIP SEMA3B KCNA5 EIF3K RNASEK BPTF ALG1L1P HARS2 ABR
AIFM1 SCGB1D2 RPS29 SLC52A3 ZNF860 HNRNPF UVSSA PCBP2 MIF4GD SMPD2 SLC33A1 NFIC RPAP3 SYT7 PDLIM5 CRBN MARCHF9 PFDN4 FARP2 COPB1 GOLGA3 CCDC174 PTMS STXBP3 NFIA
PCDH8 TENT4A PER1 NLGN1 ZNF335 INHBA B4GAT1 SLC1A5 MARCHF4 TMEM255A ERMARD LSG1 ARIH1 DNAJC25 ZNF526 CACFD1 TRAF6 RPS14 SSBP3 RAP1GAP LRRC37A3 EPB41L1 EFCAB7 NOC4L EFHC1
RPS17 STEEP1 TRIM52 HSPD1 AFF4 CLSTN3 KIF1A ATP2A3 ATP8A1 SIDT2 ANXA6 KDM5C VPS51 RPS19 CAD PC STX18 CDC42EP1 KIAA0319 C15orf61 NOL12 SYDE2 H4C1 RBM34 SLC35B2
RANBP1 PEX3 IQUB SMPD1 ZNF529 RPTOR RETREG1 CST2 CCM2L CNTN4 PRKCE BDP1 PSMF1 TUFM LRRC4B HOXB6 DPF1 NSMCE2 TRAPPC9 SLC39A13 PER2 SDE2 PSIP1 PI4KA RALBP1
CDK5RAP1 PARP2 CDC42 NUP42 SNX7 KIF9 GLYCTK TUBA1C ERC1 LRFN2 PDE4A MARCHF7 TRIM47 RALGDS LMX1B SNRPD3 PPP1R12B MRPS31 TUBB2A SPRYD4 MRPL48 RMND1 HYCC2 NABP2 ZNF382
MED26 CCDC192 FHIP2B MTBP ZNF790 FANCC GPI TEF PAQR8 MLST8 WDR36 CHIT1 EPS8L1 CCDC112 VDAC1 CEP57L1 EXD3 RPL7A GNAO1 HSD11B2 ALKBH5 FBXO38 TRAJ7 MRPL16 REXO1
PDE6B KCNJ11 TRABD METTL15 FSTL3 CORO2A STX3 OTUD7B FAM187A KAT2B ETV4 RPN1 HLA-DQA1 XRRA1 MRPL30 DNM1 SHISA7 BMP1 HOOK2 GRIN3B TSPYL2 KPNA3 VPS72 PPP1R14B TCEANC
HECTD4 LRRC38 MAST3 PPP1R37 C8orf33 CWC25 PMP22 AVPR2 CTNNA1 HECA GPAM IGF1R NECTIN4 CDKN2C CLDN4 NR2C2 GGT1 LFNG RUNX1 EXO1 GPNMB WAC SLC30A3 ZSWIM8 CALCOCO1
HSPBP1 DAGLB TCFL5 GBX1 RASSF2 EBAG9 CLPB ZNF292 SLC24A1 HEMK1 FANK1 RPL29 PRELID2 PIAS4 PABIR3 KLC1 MTUS1 CAP2 LTN1 TXNDC15 SFPQ ARID2 TNPO2 PPP2R3B IRF9
NOP16 SH3BP1 ARHGEF2 AK6 ALG10B SAFB2 RBM15B OAT RFXANK SMG7 MPDU1 RAB11A CCNC CCNL1 KBTBD4 LYSET RDH13 ADNP IL4I1 IFT25 RTEL1-TNFRSF6B ZNF839 DLG4 PPP1R3E SERINC1
WWTR1 GPR173 AP1G1 WDR11 ANAPC16 MAGOHB MYL12A GRIP2 THAP12 KLHL18 NELFA ATP6V0C LARS2 DGUOK MRTO4 FASN ART5 ERLIN2 FAM124A KLRG2 ACER3 FOSL2 ITGB5 DIAPH1 EPB41L3
TMEM101 FBH1 BCORL1 PKDCC COQ7 NBPF12 DYNLT2 AK4 ESPL1 DLK2 CCDC74A TOB1 ISG15 ZNF714 EXOC2 LRRC71 TPK1 FAM89A SPATS2L AVL9 ETV2 HSD3B7 MRPL44 USP48 PNRC1
FBXO22 DHRS11 ZSWIM7 C10orf53 USP22 PCGF3 CCND3 AGL AGFG2 GATB GIN1 IRF2BPL DZIP1L ELL C2CD5 NCAPH2 MYCL TAF11 BCCIP ZNF674 C2CD4C S100A11 PPP1R18 NUBP2 CDK16
RFTN1 BIRC5 CGA CDYL ARNT CACYBP ABHD16A TAP2 CSNK1E STRC NICOL1 CUL4A CGGBP1 SLC12A8 TUBB4B ALDH1A2 SUGCT NBPF14 VPS25 PEPD CTSH CPOX EXOSC3 ATF3 ACTN1
SMC3 PDS5B TNIP1 GALNT12 PPP4R3A GABARAPL1 KMT2A RYR2 RNF217 RNASEK-C17orf49 IFT38 METAP1 FAAP20 CZIB DHDDS PPP1R35 KDM5B ZNF30 NREP DUS1L BANF1 FRAT1 LAMB3 POM121 SP6
KCTD5 XYLB UFC1 TACO1 MEGF8 CALM3 STX16 NUDT2 TFDP1 FAM53C NEK2 ETS2 NME1 DYRK1A IFRD2 KCNK1 PPM1D AARS2 CFAP74 NRSN2 NDUFA2 CRAT CLUH HMG20A SLC9A7
CFAP61 RTBDN ZNF566 WDR31 SAMD11 DNAJC14 UBE2I SCAP WFS1 VWA8 LARGE2 C6orf52 GDAP1 PSMD1 PAK1IP1 LARP4 PITPNM2 SF3A3 PTK7 WDTC1 PANK2 TRIAP1 ETHE1 PLD6 FNTB
PHRF1 CTNND2 CARMIL2 EFNA3 EML2 NAPRT SSTR5 MRPL11 KLK10 CETN3 SYCP2 RRP1B NDST1 NDUFV3 URB2 PDS5A CORO7-PAM16 NR2F6 ATP6V1G2 MSL1 C8orf58 PRKCSH STXBP1 RPS24 RILP
RBPJ MAOA VILL WDR37 ARPC1B FZR1 FYN SLC68A1 CLCN7 GALK2 GANC SH2B3 SLC36A1 CSTF2T SVOP CDC25C CNIH3 BHLHE40 IL10RA MCC MAPK9 EXOC3L4 LY6K CT62 TBPL1
UBXN6 RAB5IF KGD4 RBBP5 AP3M2 CASZ1 SLC4A2 MTG2 TBC1D2B ACP2 G6PD CRIPAK B4GALT5 TCEA1 PURB ZNF394 TAF9 BRF2 NIPA2 SLC19A1 OCC1 TK1 NDUFC2 NPLOC4 CABLES2
AOAH SPRED2 ZNF384 CPSF2 PITX1 ARHGAP32 NDUFC1 IGF2R BNIP3 ST6GALNAC2 DENND4B NRP1 PTDSS2 MEMO1 SEC22B FGF1 MIR9-1HG CLIC1 TFIP11 WDR90 ARHGAP28 ADPGK TMBIM6 SPRY2 GABPB2
ASPHD2 TARBP2 ITGA7 DLX6 TMEM37 AGAP3 ZFP1 CACNB4 COX16 MORC2 UGT8 TAF8 NOL8 BUD31 NXT2 TTC4 PARPBP LMNA RBFOX2 RBBP6 SMIM10 GLA THAP4 WTAP CYP46A1
OGT NIF3L1 CHD2 ADGRE2 GNGT1 PARP6 MAN2C1 KANSL3 TRIM29 PKIG SH3GL1 SAFB KCP SEMA6A DENND4A SMARCA4 PUS10 GIPC1 PUM2 PAAT KIAA0513 UBE2N SIK3 RUVBL2 POLR2C
TBCD MAP7D1 STARD3 PAX2 ARHGEF25 JMJD4 ZNF3 GTF2B TMEM167B SGF29 CYTH1 DHX33 SLC29A1 DMTF1 SBK1 PPFIA3 AURKAIP1 ING4 TSC22D4 ZNF629 DDX1 INTS12 DPP9 BRPF1 SPIRE1
DNAH2 C17orf75 KBTBD6 RPS6KA4 PGBD5 AKAP9 KDM7A INHA RAD51AP1 WASHC2A NEIL1 SRCAP SPTLC1 DRG2 UBE2H EIF4G1 NRIP2 PAM16 MBTPS2 FAM43A MTMR9 ABCB10 KAZN LRP6 DDX51
CCSAP KDM4A

Transcription factor: KLF17 (KLF transcription factor 17)
